# Fam19a1

Organism: Mus musculus
Source: miEAA, miRTarBase mature

microRNAs (4):
- mmu-miR-3100-5p
- mmu-miR-450b-3p
- mmu-miR-541-5p
- mmu-miR-7b-5p
